# choline kinase activity

Organism: Arabidopsis thaliana
Source: Gene Ontology annotations
Aspect: molecular function
Evidence codes: IBA biological aspect of ancestor; IEA electronic annotation; ISS sequence or structural similarity

Catalysis of the reaction: ATP + choline = ADP + choline phosphate + 2 H+.

Genes annotated directly (3):
- AT1G74320 (Protein kinase superfamily protein): enables, IEA; IBA
- AT4G09760 (Protein kinase superfamily protein): enables, IEA; IBA
- CK1: enables, IEA; IBA; ISS PMID:9342878

Identifier: GO:0004103
Parent terms: is a kinase activity; is a phosphotransferase activity, alcohol group as acceptor
